Organism: Homo sapiens
Source: GenCC gene-disease validity submissions

Genes (1):
- GNAO1 (G protein subunit alpha o1): strong (autosomal dominant, Labcorp Genetics (formerly Invitae)) PMID:27864847 PMID:28357411; strong (autosomal dominant, PanelApp Australia) PMID:28747448 PMID:30682224; supportive (autosomal dominant, Orphanet) PMID:29758257

Disease: neurodevelopmental disorder with involuntary movements
Identifier: MONDO:0060491
